Organism: Mus musculus
Source: miEAA, GO Annotations indirect mature

microRNAs (49):
mmu-let-7b-5p, mmu-let-7d-5p, mmu-miR-1187, mmu-miR-1195, mmu-miR-1199-5p, mmu-miR-124-3p, mmu-miR-124-5p, mmu-miR-149-5p, mmu-miR-181a-5p, mmu-miR-1896, mmu-miR-19b-3p, mmu-miR-1a-3p, mmu-miR-204-5p, mmu-miR-206-3p, mmu-miR-216b-5p, mmu-miR-222-3p, mmu-miR-223-3p, mmu-miR-24-3p, mmu-miR-26a-5p, mmu-miR-3089-5p, mmu-miR-30a-5p, mmu-miR-30d-5p, mmu-miR-324-3p, mmu-miR-340-5p, mmu-miR-343,
mmu-miR-3473c, mmu-miR-34b-5p, mmu-miR-362-5p, mmu-miR-363-5p, mmu-miR-381-3p, mmu-miR-425-5p, mmu-miR-452-5p, mmu-miR-466a-5p, mmu-miR-466d-5p, mmu-miR-466e-5p, mmu-miR-466i-5p, mmu-miR-466k, mmu-miR-466l-5p, mmu-miR-466p-5p, mmu-miR-495-3p, mmu-miR-5101, mmu-miR-5135, mmu-miR-541-5p, mmu-miR-743a-3p, mmu-miR-743b-3p, mmu-miR-758-3p, mmu-miR-7b-5p, mmu-miR-804, mmu-miR-9-5p

microRNA set: glutamate secretion (GO:0014047)
